Gene set: DMS-53
Species: Homo sapiens
Database: Harmonizome dataset Sanger Dependency Map Cancer Cell Line Proteomics
Description: cell line derived from Small Cell Lung Carcinoma Tumour (Cell Model Passports, SIDM00523)
Link: https://cellmodelpassports.sanger.ac.uk/passports/SIDM00523
Set type: cell line
Association: gene-cell line associations by differential expression of genes across cell lines
Measurement: protein expression by mass spectrometry

Higher abundance (96):
- ACAD10 (acyl-CoA dehydrogenase family member 10)
- ACO2 (aconitase 2)
- AFG3L2 (AFG3 like matrix AAA peptidase subunit 2)
- APOOL (apolipoprotein O like)
- ATAD3A (ATPase family AAA domain containing 3A)
- ATAD3B (ATPase family AAA domain containing 3B)
- BAZ1A (bromodomain adjacent to zinc finger domain 1A)
- BCKDHA (branched chain keto acid dehydrogenase E1 subunit alpha)
- BNIP1 (BCL2 interacting protein 1)
- C2CD2L (C2CD2 like)
- CANX (calnexin)
- CHCHD3 (coiled-coil-helix-coiled-coil-helix domain containing 3)
- CHD1L (chromodomain helicase DNA binding protein 1 like)
- CHD6 (chromodomain helicase DNA binding protein 6)
- CISD1 (CDGSH iron sulfur domain 1)
- CISD2 (CDGSH iron sulfur domain 2)
- CLPB (ClpB family mitochondrial disaggregase)
- CMAS (cytidine monophosphate N-acetylneuraminic acid synthetase)
- CMC2 (C-X9-C motif containing 2)
- COA3 (cytochrome c oxidase assembly factor 3)
- COQ9 (coenzyme Q9)
- COX4I1 (cytochrome c oxidase subunit 4I1)
- COX5A (cytochrome c oxidase subunit 5A)
- COX5B (cytochrome c oxidase subunit 5B)
- COX6C (cytochrome c oxidase subunit 6C)
- COX7A2 (cytochrome c oxidase subunit 7A2)
- COX7C (cytochrome c oxidase subunit 7C)
- CPT2 (carnitine palmitoyltransferase 2)
- CYB5A (cytochrome b5 type A)
- DBT (dihydrolipoamide branched chain transacylase E2)
- DNAJC10 (DnaJ heat shock protein family (Hsp40) member C10)
- DNAJC11 (DnaJ heat shock protein family (Hsp40) member C11)
- ECH1 (enoyl-CoA hydratase 1)
- ENGASE (endo-beta-N-acetylglucosaminidase)
- ERP29 (endoplasmic reticulum protein 29)
- FAM193B (family with sequence similarity 193 member B)
- FUNDC2 (FUN14 domain containing 2)
- GPT2 (glutamic--pyruvic transaminase 2)
- GRP (gastrin releasing peptide)
- GRPEL2 (GrpE like 2, mitochondrial)
- HAX1 (HCLS1 associated protein X-1)
- HMGB3 (high mobility group box 3)
- HOXA10 (homeobox A10)
- HSD17B10 (hydroxysteroid 17-beta dehydrogenase 10)
- HSPD1 (heat shock protein family D (Hsp60) member 1)
- HYOU1 (hypoxia up-regulated 1)
- IDH2 (isocitrate dehydrogenase (NADP(+)) 2)
- IDH3B (isocitrate dehydrogenase (NAD(+)) 3 non-catalytic subunit beta)
- IDH3G (isocitrate dehydrogenase (NAD(+)) 3 non-catalytic subunit gamma)
- IGHVII-60-1 (immunoglobulin heavy variable (II)-60-1 (pseudogene))
- IMMT (inner membrane mitochondrial protein)
- KGD4 (alpha-ketoglutarate dehydrogenase subunit 4)
- KHDRBS1 (KH RNA binding domain containing, signal transduction associated 1)
- KRAS (KRas proto-oncogene, GTPase)
- L1RE1
- LETM1 (leucine zipper and EF-hand containing transmembrane protein 1)
- LOC102724978
- LOC105373349 (uncharacterized LOC105373349)
- LOC105374084
- LOC105377427
- LOC440792
- MDH2 (malate dehydrogenase 2)
- MIMS1 (mitochondrial inner membrane structural 1)
- MME (membrane metalloendopeptidase)
- MRPL53 (mitochondrial ribosomal protein L53)
- MSRB2 (methionine sulfoxide reductase B2)
- MT-ATP8 (mitochondrially encoded ATP synthase 8)
- MUC16 (mucin 16, cell surface associated)
- NDUFA9 (NADH:ubiquinone oxidoreductase subunit A9)
- NDUFAB1 (NADH:ubiquinone oxidoreductase subunit AB1)
- NPTX1 (neuronal pentraxin 1)
- NUCLEOLINP2 (nucleolin pseudogene 2)
- NYX (nyctalopin)
- OR52N2 (olfactory receptor family 52 subfamily N member 2)
- PBXIP1 (PBX homeobox interacting protein 1)
- PCSK1 (proprotein convertase subtilisin/kexin type 1)
- PGAM5 (PGAM family member 5, mitochondrial serine/threonine protein phosphatase)
- PHB1 (prohibitin 1)
- PLCH1 (phospholipase C eta 1)
- POLA1 (DNA polymerase alpha 1, catalytic subunit)
- PROM1 (prominin 1)
- RAB3B (RAB3B, member RAS oncogene family)
- RRM2 (ribonucleotide reductase regulatory subunit M2)
- SAFB2 (scaffold attachment factor B2)
- SCG2 (secretogranin II)
- SFXN1 (sideroflexin 1)
- SHMT2 (serine hydroxymethyltransferase 2)
- SMIM20 (small integral membrane protein 20)
- TIMM21 (translocase of inner mitochondrial membrane 21)
- TMED5 (transmembrane p24 trafficking protein 5)
- TMEM126B (transmembrane protein 126B)
- TMEM59 (transmembrane protein 59)
- TSFM (Ts translation elongation factor, mitochondrial)
- TXNDC12 (thioredoxin domain containing 12)
- UQCC2 (ubiquinol-cytochrome c reductase complex assembly factor 2)
- VDAC3 (voltage dependent anion channel 3)

Lower abundance (99):
AGTRAP, AQR, BRD1, CAB39, CAVIN2, CCDC6, CFAP20, COQ8B, CREB1, CRKL, CTR9, CUL2, CWF19L1, DCK, DNAJB4, DNAJC16, DPYSL5, DYNC1H1, EIF2S1, EIF2S2, EIF2S3, EIF3D, FADS1, FLII, FOXK1,
GALNT1, GNAI2, GPALPP1, H6PD, HIP1, ITSN2, KCP, KDM3B, LGALS8, MAP4, MBD3, MCM3, MCM3AP, MCM5, MCM6, MCM7, MOB4, MORC2, MYH9, MYL6, NCAPG, NCOR1, NELFCD, NUDCD3, OGT,
ORC3, PABPC1L, PDS5A, PIEZO1, PMF1, POLD3, PRKCI, PRMT1, PRPF6, PSMC5, PSMC6, PSMD2, PSMD8, RAB34, RABEP2, RACGAP1, RHOD, RPA1, RPL13A, RPL26, RPS24, RRAS, RRM1, SETD3, SFI1,
SLC4A1AP, SMARCA1, SNX27, SSRP1, STAMBP, SUPT16H, TBC1D4, TMEM131, TOMM70, TRIM25, TRIM33, TUB, TUBAL3, TXN2, UBA3, UBAP1, UBL3, UBP1, VPS45, WDR17, XAB2, YWHAH, ZDHHC20, ZNF579
